GO term: positive regulation of T cell mediated immunity
Species: Gallus gallus
Database: Gene Ontology annotations
Description: Any process that activates or increases the frequency, rate, or extent of T cell mediated immunity.
Identifier: GO:0002711
Synonyms: positive regulation of T lymphocyte mediated immunity; positive regulation of T-cell mediated immunity; positive regulation of T-lymphocyte mediated immunity; up regulation of T cell mediated immunity; up-regulation of T cell mediated immunity; upregulation of T cell mediated immunity
Parent terms: is a positive regulation of lymphocyte mediated immunity; is a regulation of T cell mediated immunity; is a positive regulation of adaptive immune response based on somatic recombination of immune receptors built from immunoglobulin superfamily domains
Regulates: positively regulates T cell mediated immunity
Child terms with annotated genes: positive regulation of T cell mediated cytotoxicity (5); positive regulation of T cell cytokine production (12); positive regulation of T cell mediated immune response to tumor cell (4)
Aspect: biological process
Evidence codes: IEA electronic annotation

Genes annotated directly (1):
- PPP1R36 (protein phosphatase 1 regulatory subunit 36): involved in, IEA

Further genes annotated to more specific terms (21):
- RSAD2 (radical S-adenosyl methionine domain containing 2)
- FADD (Fas associated via death domain)
- TBX21 (T-box transcription factor 21)
- KLHL22 (kelch like family member 22)
- HSPD1 (heat shock protein family D (Hsp60) member 1)
- FBXO38 (F-box protein 38)
- PRKCZ (protein kinase C zeta)
- B2M (beta-2-microglobulin)
- YWHAG (tyrosine 3-monooxygenase/tryptophan 5-monooxygenase activation protein gamma)
- IL12B (interleukin 12B)
- TRAF2 (TNF receptor associated factor 2)
- ARID5A (AT rich interactive domain 5A (MRF1-like))
- IL18R1 (interleukin 18 receptor 1)
- CD1F (CD1F molecule)
- IL1RL2 (interleukin 1 receptor like 2)
- CD1G (CD1G molecule)
- DENND1B (DENN domain containing 1B)
- IL12A (interleukin 12A)
- TRAF6 (TNF receptor associated factor 6)
- PCASP1 (paracaspase 1)
- CD81 (CD81 molecule)
